Organism: Homo sapiens
Source: Enrichr library Rare Diseases GeneRIF ARCHS4 Predictions
Set type: genes associated with a disease
Resource: https://www.ncbi.nlm.nih.gov/gene/about-generif

Genes (200):
AC006509.7, AC007365.4, AC069154.4, ADAMTS2, ADAMTS7, AHDC1, ANKRD1, ARHGEF26, ARID3A, ATAD3C, BCL2L12, BMP10, BMPR1B, BOC, BPNT1, BTBD7P1, CACNA1A, CACNA1D, CCBE1, CHST5, CMB9-22P13.1, CNN1, CNNM2, CNTFR, COL8A1,
COLEC12, CRB2, CTB-63M22.1, CTD-2218G20.1, CYP26A1, DALRD3, DIO3, DMWD, DNASE1, DPYSL4, EFS, ELFN1, ELN, EMX2, EPHB3, FADS3, FAM124A, FAM171A2, FAM184B, FGF17, FGF23, FGF8, FGFBP3, FKBP10, FOXP1,
GBP1P1, GDPGP1, GJD2, GMFB, GPM6A, GTF2IP13, HCN4, HEPACAM, HES4, HES5, HMGN1P14, HNRNPA1P40, HNRNPA1P54, HS3ST1, HSD11B1L, HSPA4, HTATSF1P1, IGDCC3, IGF2BP2, IGKV1D-37, IRF2BPL, IRX5, KCNJ2, KCNJ3, KLLN,
LCMT2, LEFTY2, LIPH, LMOD3, LPIN3, LRRC37A, LRRC69, MAGED4, MAGED4B, MAP6, MARVELD2, MAVS, ME2, MEIS3, MEX3A, MIXL1, MMAB, MMP15, MORC2, MTHFD2P1, MXRA7, MYL7, MYO10, MYO15A, NDUFV3,
NEDD4L, NEDD9, NEGR1, NEUROD2, NFATC4, NLGN2, NOG, NOTCH3, NPIPB4, NPM1P40, NPPA, NR2F1, NRBP2, NTNG1, NXN, OBSL1, OR9Q1, OSBPL6, OXA1L, PCDHB1, PCGF2, PDGFA, PDZD7, PGM5P2, PLD5,
PLEKHA3, PPARA, PPM1N, PRRG3, PSG2, PTCHD3P2, PTK7, RAB12, RBM22P2, RGMA, RGS12, RHBG, RILPL1, RND2, RNF122, RNF150, RP11-113I24.1, RP11-227H15.7, RP11-283C24.2, RP11-325O24.5, RP11-354K4.1, RP11-38O23.4, RP11-44M6.3, RP11-93O17.2, RP4-569D19.5,
RP5-994D16.11, RPL17P25, RPL27AP8, RPL36AP39, RPL3P4, RPLP0P2, RPS15AP38, RPS6KA6, RPSAP48, RRN3P3, S1PR2, SAG, SCUBE1, SDC3, SEMA5B, SHC2, SINHCAFP3, SIX3, SLC13A5, SLC25A48, SLC2A4, SLC60A2P1, SLITRK4, SLITRK5, SOX1,
SOX12, SOX2, SPATA17, SPATA4, SPINK9, STAG2, TAGLN, TPH1, TSPAN18, TTC28, USP8, WIPF2, WIPF3, WNT3, YIPF4, ZBTB20, ZC3H8, ZNF219, ZNF26, ZNF302, ZNF397, ZNF414, ZNF618, ZNF688, ZNG1C

Set: Langer mesomelic dysplasia
